Organism: Homo sapiens
Source: Rat Genome Database disease ontology annotations
Evidence codes: IAGP association of genotype and phenotype

Genes annotated directly (1):
- VPS53 (VPS53 subunit of GARP complex): IAGP from ClinVar; IAGP from OMIM; IAGP from ClinVar PMID:17576681; 4 more

Disease: pontocerebellar hypoplasia type 2E
A pontocerebellar hypoplasia that is characterized by profoundly impaired intellectual development, progressive microcephaly, spasticity, and early-onset epilepsy that has material basis in compound heterozygous mutation in the VPS53 gene on chromosome 17p13.
Identifier: DOID:0060271
Synonyms: PCH2E
Parent terms: is a autosomal recessive disease; is a pontocerebellar hypoplasia type 2
